Set: ATP2A2
Species: Homo sapiens
Database: Harmonizome dataset Pathway Commons Protein-Protein Interactions
Description: ATPase, Ca++ transporting, cardiac muscle, slow twitch 2. This gene encodes one of the SERCA Ca(2+)-ATPases, which are intracellular pumps located in the sarcoplasmic or endoplasmic reticula of muscle cells. This enzyme catalyzes the hydrolysis of ATP coupled with the translocation of calcium from the cytosol into the sarcoplasmic reticulum lumen, and is involved in regulation of the contraction/relaxation cycle. Mutations in this gene cause Darier-White disease, also known as keratosis follicularis, an autosomal dominant skin disorder characterized by loss of adhesion between epidermal cells and abnormal keratinization. Alternative splicing results in multiple transcript variants encoding different isoforms. [provided by RefSeq, Oct 2008] (NCBI Entrez Gene Database, 488)
Link: http://www.ncbi.nlm.nih.gov/gene/488
Set type: interacting protein
Association: protein-protein associations from low-throughput or high-throughput protein-protein interaction data
Measurement: association by data aggregation

Genes (1555):
EGFR, PRKCA, ANP32B, CUL4B, EIF3B, ALDH1L2, EIF3F, NME2P1, YES1, DAD1, AP1G2, SFXN1, PSAP, PPP2R2D, PCK2, COPE, ASB1, SCCPDH, HDHD5, CHD4, BCAR3, FAM162A, CDH1, AURKB, H1-4,
WDR6, RAB2B, LGR4, NACA, IKBKB, PRDX6, RPS28, PSMA4, BAG2, ELAVL1, SPRTN, ACAD9, CALCOCO2, FERMT2, DDX39B, CLN6, HEBP2, HNRNPH3, INTS6, H1-10, SNHG32, MYO9B, RPL17, RAB1B, RACK1,
YWHAG, PSMC5, GNAO1, B3GNT1, SLC16A3, GEMIN4, DOCK8, HSPA8, MICOS13, RPL3, DDX52, NUMA1, TIMM44, TRAP1, RBM25, MED4, TBC1D15, RANBP2, CLIC1, GRK3, ARHGAP4, PSMC6, GTPBP2, SDF4, RPL31,
NQO2, RPS21, DHRS7, LYZ, EIF4G3, CLINT1, KCTD12, PGAM5, PMM1, THEM6, NME2, HSPA4, U2SURP, MAP3K11, RNGTT, ADCY8, ENO1, PGK1, BAX, RPS18, SUSD1, CLTCL1, CHCHD3, ARMC8, GPAM,
PRMT5, RFC1, MARK4, TMEM109, ZC3H11A, PLN, MAPK14, RPL4, IARS1, MARCKS, RO60, NHERF1, GPI, CNOT3, SEC22B, LPCAT1, PRDX2, NUP210, RPS15, FLNA, ATP4A, OSGEP, CAT, CNNM3, RPL35,
RPL24, TOMM22, NDUFS3, DSC1, PSMA3, HLA-C, MED9, STT3A, RPL14, NDUFB4, XRCC4, NDUFAF4, DNAJA1, IDH3G, SLC25A4, SRP14, GFPT1, FER, MAX, PSMD2, PCLO, IRS2, SUN2, TIMM9, PRKAA2,
SDF2, ATP5F1D, PARP1, AP2B1, EFTUD2, VPS4A, SEC61A1, AIMP2, INTS5, SF3B1, DYNLL1, NOMO3, SIK2, KPNB1, GRWD1, RRM1, KHSRP, IQGAP2, TBCD, UBE2S, STUB1, MCM7, ARL8B, SLIRP, VKORC1,
SUMO2, GPRC5A, TMEM38B, ACSL3, TTI1, BSG, PRPF8, CTPS2, CSNK2A1, RAB13, THOC2, CLPB, ENOX2, HLTF, ACSL1, LYPLAL1, MYBBP1A, SUMO1, AP2S1, EPHA2, CCT8, KRT13, PSMD6, MCM3, SURF4,
AMFR, PCNA, ACSL4, SNRNP200, MED13, TIMM50, GAK, POLR2A, TUBB4A, UBE2C, GNAT3, SLC25A21, P4HB, POLD1, TMOD3, MAP1B, IDH2, S100A2, XPO7, SLC7A5, PRKDC, VARS1, CNP, SMC4, ATP1A4,
HBA2, RPN1, RPS4Y1, CAMK1D, ATR, BABAM2, FAM186B, CTTN, ERGIC3, GSTP1, SERPINB4, CLN5, EEF1G, ITPR3, KIF5A, DCTN2, GTF3C4, TNPO3, TRBV12-3, DNAJC7, VPS35, RPS9, VAPB, TOP1, OGDHL,
PTPRF, SPTLC2, KRT7, HYOU1, RYK, ILK, LMAN1, SYNJ2BP, ERCC3, CKAP5, CDC73, ZNG1F, NSF, SERBP1, AARS1, RPS19, RFC3, MAPK8, PEX19, ITM2B, GOLGA2, KRT77, TBK1, STT3B, EPRS1,
YWHAZ, NOTCH2, IDH1, TARS1, SF3A1, RANBP9, WDR77, LIMA1, CCT2, GSTT1, NOS2, ARG1, SMARCC1, TJP3, DNAJC9, WRNIP1, CCDC85C, TRABD, HNRNPM, CSDE1, CCNC, IPO7, HDAC6, AP2A1, CSTF1,
CTNNA2, TRIP13, TCERG1, HACL2, SLC25A24, KRT14, ERLEC1, KARS1, SENP3, ZBED4, MSH5, COPG1, CDCP1, COL17A1, CAPN2, STAT3, KRT78, IRS4, IGHA1, CBLB, ZNF121, AHSG, TUBA4A, PHB1, ANXA3,
STK10, SNRPD3, ATP1A1, ERRFI1, ATP6V1H, SEH1L, RHBDD2, PARVB, ATP5PB, PTPRD, PSMC3, GOT1, SYK, ALYREF, RPL7, DNAJB6, FLG2, PPT1, GNL3, MTDH, NEK9, LARP4B, EIF4ENIF1, MED14, RFC5,
KRT9, AGPAT5, IQGAP1, NUP93, DNAJA3, KRT2, DHX33, UQCRC1, SPTBN1, PCMT1, PSMB1, TOR1AIP1, TPI1, DNAJA4, EXOC5, TM9SF2, KPNA2, GNAI3, ALDOC, XRN2, ERO1A, SLC1A5, HECTD1, S100A11, PGM3,
AHCY, SSBP1, DPM3, MLEC, NOTCH1, PDCD6IP, ASS1, SPTBN4, SDF2L1, GNA12, RPL29, ACTA1, KLC1, NUP205, SLIT2, MARS1, VIM, SUB1, DIAPH1, H2BC13, TGM3, GNAS, TNFRSF1B, BCL2, TUBB3,
CYP51A1, FBL, SARS1, TFG, HSPB1, UBA52, SLC3A2, AASS, SLC2A1, TNIK, ILF3, FKBP1A, GRK2, VAPA, BAIAP2, SEC63, PRKACB, TP53BP1, KRT18, ALDH1B1, AGK, GANAB, NOMO2, NOMO1, RPL13A,
PTRH2, YTHDF1, TMEM205, VAC14, FASTKD4, SCO2, LCP1, MAGED1, TNPO2, FANCI, RPL35A, CCT7, GNA13, NRDC, PLOD1, SLC16A1, EMD, LRRC8C, M6PR, HNRNPH2, EIF3I, ACO2, PSMA1, FARSA, FDFT1,
MED27, PFKL, HSP90AA1, SNRPD2, GSK3A, DNM2, PRDX1, SPTLC1, GTF3C5, HNRNPF, HSP90AB4P, EEF2, AP1G1, SMC3, RUVBL2, LRRC59, ADRM1, FSCN1, PIGK, RPS29, MLF2, DDX6, G6PD, RPL5, LGALS3BP,
SDHA, ERP29, CCT6A, ANO5, CLGN, LBR, DHX15, SKP1, NUCLEOLIN, ARFGEF1, DPYSL2, CHAF1B, HSPA9, CAMK2A, SRPRA, RAB5C, DHCR7, GSN, RB1, IKBKG, ECPAS, PUF60, GTF3C2, GIGYF1, GMPS,
ATIC, ACACA, PTCD3, TCP1, MLLT11, ACSL5, GPD2, NAT1, PTP4A3, RAB8A, RPS23, SMPD4, RPL7A, ARF4, ATP5PO, HNRNPA0, TNK1, MBD3, SPR, AIMP1, PRKAG1, HSPBP1, CYFIP2, RTCB, EWSR1,
PTK2B, MDN1, RPS27L, OPLAH, ACLY, CS, XPO5, PTOV1, ACTN2, PRR4, ZNF300, HNRNPD, LDLR, HNRNPA3, CAV1, BCAP31, DNAJC10, RFT1, PSMB5, ATP5F1C, SUCLA2, SF3B3, NCKAP1L, PRDX3, HSP90AB2P,
PRMT1, LZTR1, GART, TPP1, PRKAA1, GEMIN5, RPS6KA4, RPLP0, TUBA1C, MARK3, OTULINL, RAN, IGF2BP3, ACTN1, GCN1, EXO1, ERBB2, WASHC5, RPL18, TRADD, MTA2, GFPT2, TACSTD2, JUP, TNPO1,
TMED2, TNF, RPS12, MATR3, VDAC3, CLPTM1, CALR, HSPA5, NDUFA13, VDAC2, MYO5C, FUBP1, ACOX1, RDH13, ELOC, C3, ACTN4, SRPK1, TUBAL3, H2BC3, ABCF1, PSMD13, PTPN14, HDAC5, ACTN3,
RPL11, ALPI, NUP98, LONP1, LIMS2, SRP72, EFNB1, PSMD7, MYDGF, PDPK1, HSP90AA4P, SSR3, GNAI2, PYCR2, SF3B2, PCBP2, OSBPL8, TRAFD1, PSMD11, FAM120A, TIMM21, PSME4, MOGS, PLCB3, KDELR2,
USP7, SHOC2, SPAG5, AHCTF1, DNM1L, LAMB2, NOP56, KRT19, PUS1, EEF1B2, MED13L, FKBP8, PSMA2, TIMM23, CCDC9, SEL1L, NUP107, FBXW8, WFS1, RBM39, ALAD, CSE1L, KRT4, LARP1, RUVBL1,
CNOT10, PCBP1, AZI2, RPL27A, CCT4, ATXN10, CTNND1, KRT1, NOTCH3, PSMB4, TIMM10, LAS1L, TUBB, MYO6, RPS27, ITGAL, DNAJC11, HSPA2, SIRT7, RPL22, DLD, PSMD12, MYC, DCD, PPP6R3,
NAP1L1, TM9SF4, SYNE1, MYL1, CDC42EP1, ATP5F1B, OGDH, CPSF6, MSH2, CORO7, VDAC1, CLN3, PLIN3, BAG6, ATP2A1, HSPH1, PABPC4, PTPN1, SLC25A19, PPP1CB, TNXB, ILKAP, HK1, RAP2C, PRKAB2,
LDHAL6A, RNF5, FIS1, IQGAP3, DNAJB11, ACAA1, DDOST, GNPAT, STIP1, WSB1, KDM1A, DDR1, DSP, ATP2A3, CTNNB1, ACTR1B, TUBB6, PPP6C, PRKCSH, XRCC5, CTPS1, EIF3H, TIMMDC1, ECT2, TRIM28,
SLC25A11, DIS3, SRPRB, CD44, SEC23B, LIN7C, MED12, STOML2, KIR3DL1, TECR, CLASP1, SGPL1, CLCC1, CTNNA1, SCYL1, KLHDC2, RHOT1, FAF2, XRCC6, CAP1, SCAMP3, POLR2H, SLN, NDUFS1, PSMC1,
MYL6, MED8, CIP2A, ATP1B3, TUBGCP2, RNPEP, ALDH3A2, PRDX5, MVP, NDUFS7, PLOD3, PSMD1, PPP2CB, RAB5B, DCPH1, CCDC124, EIF5A, SLC25A3, RPP30, MED25, STAU1, TIAM1, ZWILCH, NIF3L1, GNA11,
HADHB, NUP153, PLEC, WASF2, CDK2, RPL15, ACADVL, S100A9, PRPF19, CAPNS1, PSMD4, HSPE1, ANXA1, ASB14, DYNC1H1, BZW2, ATP6V1A, POLR2B, UQCRC2, CAMK2D, LRRK2, HDAC2, ALDOA, FUS, OXSR1,
ESYT2, INTS3, PRKCD, KRT15, PTGES2, SPRR1A, PPIF, PDHA1, TP53, DDX41, MET, AP2M1, ASB5, NOP58, DHX9, ABAT, EEF1D, EPPK1, SNRPF, AGPS, PPA2, COQ8A, CUL4A, RHOT2, PDIA3,
HCLS1, EIF4A2, VAT1, ARCN1, FH, MTHFD1, CDK19, MGST1, HELLS, LRPPRC, FOXK2, CHI3L2, PPL, NOP2, BASP1, PSMD5, CYC1, ATAD3A, ETFA, NUAK1, S100A10, ELP1, TMED10, STRAP, COPA,
IDH3B, APEH, DHRS7B, MED20, SLC25A33, COXFA4, DYNC1LI1, BUB3, RPL27, PGM2, CFL1, TANK, CAMK2G, TNFRSF1A, DNAJB2, NSUN2, RPS11, ASNS, APOA2, RPL23A, CAPZA1, ATP5PF, PRKACA, HNRNPC, CEPT1,
RPS24, SMC2, GRN, YWHAB, SERPINH1, MDC1, SEC61B, RBBP4, SLC25A12, PPP2R5E, IPO8, IPO13, WDR1, TUBA3C, LMNA, ATP1A3, PPP2R1A, PPIA, S100A8, FASN, RAB10, MYO1E, COPG2, SIK3, HMGB1,
SFMBT1, SLC37A4, GNB1, SP1, TNFAIP2, DAGLB, PIM1, NUP133, RPS5, VAMP3, MRPS34, WRN, ALDH2, ALDH8A1, PKDREJ, LARS1, AP1B1, PCYOX1, COPB2, FLNB, RPS20, EIF3G, KIF2A, KRT80, ARHGAP1,
LMAN2, KRT5, HEATR3, RPL21, SMC1A, CANX, RPS2, LIMS1, PSMC4, PRXL2A, NPM1, OAT, PHGDH, SERPINB8, CYRIB, GNB2, YBEY, RPS7, EIF4A1, INPP4B, EIF3L, UFL1, RAB5IF, TRMT1L, RPS16,
SAMHD1, SLC39A7, CNOT11, ILF2, HSPA6, NIPSNAP1, ITGB1, GOLGB1, PFN1, FLII, PPP2R5C, KIR3DL2, CHCHD6, GRPEL1, SMARCA5, HSP90AB1, ZMPSTE24, PPP1CA, GCDH, TPR, MON2, RBSN, AFG3L2, SLC25A1, SLC25A13,
RARS1, PABPC1, ERGIC2, LDHA, RCN2, NOTCH4, CLTA, POLDIP2, RPL10, NPLOC4, EIF3C, XPO1, TMEM33, PLK1, TARS2, KRT17, AHNAK, EP400, ADK, PHB2, CCT3, RPS6KA3, RPS6KA2, SPP1, PSMC2,
PLAA, ACTG1, BMP2K, PRKAG2, RAI14, SLFN5, NME1, FOXK1, PI4KA, ADGRF5, TXN, RPS6, IMPA1, CLTC, PGAM1, AURKA, SFXN3, PELO, HSP90AA2P, PAICS, TMEM161A, AP3B1, MYO1B, EIF3D, PPP2R1B,
TUBG1, APEX1, XPNPEP3, E2F3, TKT, PRKAR2A, HACD3, CYB5R3, LPCAT2, KRTCAP2, UBA1, MGME1, H2AC1, MAIP1, RHOC, RAD23A, PXN, ULK3, NTPCR, ADRB2, MCM4, APOB, RPL30, ARHGEF2, NCSTN,
HSPA1B, TOMM70, RPS25, ATP5MK, PGRMC2, IFIH1, CCN1, UNC45A, HADHA, LRRC47, EIF4G1, STAT1, UBA7, SART3, SLC25A6, RAB21, SCD, RPL12, TRIM25, GLUD2, PSMA7, KRT6A, XRN1, GSK3B, DNAJA2,
ACADS, ABHD12, IGF2BP2, ATAD3C, RANBP1, NOC2L, POLG, ARPC4, HNRNPU, HM13, SQOR, SV2A, MESD, VCL, GATAD2A, TRBC1, FHL2, CCT5, GID8, SRP68, POLR1A, IRS1, CSTF3, RAB2A, HUWE1,
CHLSN, HAT1, DSG1, ANP32A, RPS26, SERAC1, PPP2R2A, COX6C, KRT10, MMS19, PGRMC1, DDX1, CDK1, ZNFX1, MELK, DNAJB12, MTA1, DHX16, H2AC19, TUBB8, RPLP1, MYO1C, XPO4, ATP1A2, ALDH18A1,
NSDHL, GLS, ESYT1, TNS2, ACTL6A, ZNF281, FBXO25, NELL1, DDX21, TRIM13, PKP2, RBBP7, HNRNPL, ALG1, ASAH1, P4HA1, MCM2, IDH3A, CCDC47, CAND1, TUBB2B, RPL13, PDIA6, KIF5B, SUCLG1,
CFTR, MDM2, SUZ12, HSPD1, HSD17B4, DDX3X, TUBA1B, ATP5MG, ITGB2, MSH3, L3MBTL3, HAX1, ABCE1, PTK2, DDB1, CERS1, TUBB1, PNKD, TMPO, ATP2B1, KAT2A, CLCA1, TUBA1A, VCP, DYNC1LI2,
MAT2A, TRIM29, GDPD1, S100A1, UBB, MYH10, GNB3, ATP2B3, THOC1, EZR, CDK5, DES, RPS26P11, CALM1, GNAL, CDC37, SFPQ, MYO9A, DARS1, GARS1, ATP5F1A, ATF2, MRPS22, CAMKK2, CHTF18,
KRT8, RAB14, HSD17B12, SHC1, HDAC1, RAB11A, DNM3, AUP1, DNAJB1, HRNR, EIF2B3, IGKC, POLE, EIF2S1, HNRNPK, LETM1, SEC23A, ATAD3B, CEBPZ, NDUFAF3, UGGT1, COMT, SMAP1, CHMP2A, HNRNPDL,
ATXN2L, EIF3A, YWHAE, DLST, RPS15A, RPL18A, UGDH, FBXW7, GTF3C1, STK3, KPNA4, RPS6KA1, PSMB3, PHLDA1, MED17, RPLP2, EZH2, CAPN1, ZNF148, TUBB2A, OTUB1, RAB1A, RDH11, COX17, PIKFYVE,
NCAPG, TPM3, VPS13A, LANCL1, TTC27, ASB17, COX4I1, NDUFS2, MAD2L1, RAB7A, MED23, DHCR24, HNRNPR, S100A16, PSMA6, COX5A, CSTA, FBXO22, TBKBP1, IKBKE, SSR4, NAT10, ATL3, ATP6V1B2, AIFM1,
H2BC7, RPSA, ACBD3, MRE11, PKM, PYGB, IGF2BP1, NIBAN1, MSH6, HAUS5, ARF1, RPL8, CTSD, RSU1, SIN3A, HLA-A, AAK1, DYNC1I2, DDX20, NDUFA5, ATG7, PARVA, RAB6A, QARS, TPM4,
PDHB, KRT16, ATP2B2, PPIB, SLC25A18, MARK2, ALB, MYO1D, HASPIN, RPS6KA6, RPL10A, RPS3, DIMT1, CARD9, SFN, EIF3E, TUFM, LAMP1, COLGALT1, UBASH3B, GNB4, GRB2, CAD, STXBP2, ANXA2,
CBL, SRP9, DNM1, CHP1, MAPKAP1, EEF1A1, SHMT2, CKAP4, NCLN, PRPF6, SRSF2, RRBP1, SACM1L, IPO5, LDHB, SUN1, IMMT, SYNCRIP, IPO9, BCR, CLPP, OPRD1, TRIM23, RAD23B, RPN2,
SCFD1, ITGB4, YBX1, CALU, KIF5C, DDX5, NDUFA8, ARFGEF2, PLS1, AKAP8L, ACTC1, CNDP2, FANCD2, ACTG2, CUL3, ARHGEF7, IMPDH2, SYNGR1, PSMB2, HNRNPA2B1, MTX1, RPS3A, FAR1, ERLIN2, SMARCB1,
NOLC1, TNK2, HEATR1, NLRX1, ERP44, C1QBP, RPS13, YWHAQ, RPL26, MED24, PLS3, MCM5, S100A14, CDK3, WDR5, OPA1, STAT2, GYS1, ATP2B4, HARS1, RPL19, YBX3, NPEPPS, HIGD1A, RPS8,
HGS, PSMD14, DBR1, SH3BP1, TIMM13, CYFIP1, RNH1, GTF2I, CAVIN1, ELMO2, GLUD1, RPL23, RPS4X, AKAP8, MYH9, KRT6B, TRRAP, PSMA5, CPT1A, IRAK1, ACOT8, PKN2, USP15, TRAF6, EXOSC10,
NGLY1, MCM6, CPT2, SPTAN1, ANXA5, WASF1, TMED9, DHX29, TFRC, RANGAP1, DNAJB8, DNAJC13, AP2A2, ACTB, APMAP, PDIA4, GTF3C3, NUP160, TOP2A, RPS10, TPM1, MAPK1, SLC25A5, RTN4, RAB4A,
BZW1, SQSTM1, SCFD2, OLA1, TXNDC5, VPS45, UBR2, PFKP, COPB1, HSPA7, YME1L1, HSP90B1, SLC25A22, AP3D1, PABPC3, DPM1, CYCS, MED16, PYCR1, SF3B4, TTC1, ASPH, MED26, TCF7L2, BCAR1,
ABCB7, NONO, TMX1, ARL8A, CAPRIN1, HNRNPH1, RNF2, UBE2L3, ELOB, RPL6, PKLR, KTN1, ARL1, SLC25A10, CYB5B, CARS1, XPOT, ZNF568, STK4, MDH2, IKBIP, TUBB4B, ST13, PPP1CC, PPP2CA,
TJP1, ABCD1, ATP5MF, DLAT, PRKAB1, MYO1F, ABCD3, ERLIN1, MTHFD2, ITGA2, MED29, PGAP1, IPO4, SMARCA1, RPL36, EPHX1, RPS14, UBC, RPL37A, PSMD3, ATAD1, CLPX, TAGLN2, AP1M1, GALK1,
EEF1A2, HNRNPA1, PTGS2, DTD1, SLC27A4, HSPA4L, KYNU, GTF3C6, IDS, MED15, LAGE3, GPAT4, CDIPT, CYRIA, SSR1, PKN1, ATP5PD, GAPDH, EPHB4, H4C6, RFC2, UBE3C, MAGED2, RAF1, POLR1C,
OS9, UPF1, CALML5, CHI3L1, LMBR1
